# MP_ABNORMAL_LYSOSOME_PHYSIOLOGY

Organism: Mus musculus
Source: MSigDB 2026.2.Mm, Mammalian Phenotype Ontology

ability of lysosomes to produce enzymes necessary for digestion of exogenous material is impaired

Members (49):
- Ap3b1 (adaptor-related protein complex 3, beta 1 subunit)
- Ap3d1 (adaptor-related protein complex 3, delta 1 subunit)
- Ap5z1 (adaptor-related protein complex 5, zeta 1 subunit)
- Arsb (arylsulfatase B)
- Arsg (arylsulfatase G)
- Arsk (arylsulfatase K)
- Atp13a2 (ATPase type 13A2)
- Bloc1s2 (biogenesis of lysosomal organelles complex-1, subunit 2)
- Bloc1s3 (biogenesis of lysosomal organelles complex-1, subunit 3)
- Bloc1s4 (biogenesis of lysosomal organelles complex-1, subunit 4, cappuccino)
- Bloc1s5 (biogenesis of lysosomal organelles complex-1, subunit 5, muted)
- Bloc1s6 (biogenesis of lysosomal organelles complex-1, subunit 6, pallidin)
- C9orf72 (C9orf72, member of C9orf72-SMCR8 complex)
- Clcn6 (chloride channel, voltage-sensitive 6)
- Clcn7 (chloride channel, voltage-sensitive 7)
- Cryba1 (crystallin, beta A1)
- Ctsd (cathepsin D)
- Dync1li1 (dynein cytoplasmic 1 light intermediate chain 1)
- Galns (galactosamine (N-acetyl)-6-sulfatase)
- Gnptab (N-acetylglucosamine-1-phosphate transferase, alpha and beta subunits)
- Gns (glucosamine (N-acetyl)-6-sulfatase)
- Hgsnat (heparan-alpha-glucosaminide N-acetyltransferase)
- Hps1 (HPS1, biogenesis of lysosomal organelles complex 3 subunit 1)
- Hps4 (HPS4, biogenesis of lysosomal organelles complex 3 subunit 2)
- Ids (iduronate 2-sulfatase)
- Idua (iduronidase, alpha-L)
- Igf2r (insulin-like growth factor 2 receptor)
- Lgmn (legumain)
- Litaf (LPS-induced TN factor)
- Lyst (lysosomal trafficking regulator)
- M6pr (mannose-6-phosphate receptor, cation dependent)
- Manba (mannosidase, beta A, lysosomal)
- Nagpa (N-acetylglucosamine-1-phosphodiester alpha-N-acetylglucosaminidase)
- Ncoa7 (nuclear receptor coactivator 7)
- Neu4 (sialidase 4)
- Npc1 (NPC intracellular cholesterol transporter 1)
- Plekhm1 (pleckstrin homology and RUN domain containing M1)
- Rab7 (RAB7, member RAS oncogene family)
- Sc5d (sterol-C5-desaturase)
- Slc29a3 (solute carrier family 29 (nucleoside transporters), member 3)
- Smcr8 (Smith-Magenis syndrome chromosome region, candidate 8 homolog (human))
- Spg11 (SPG11, spatacsin vesicle trafficking associated)
- Tmem127 (transmembrane protein 127)
- Tmem175 (transmembrane protein 175)
- Tpcn2 (two pore segment channel 2)
- Tpp1 (tripeptidyl peptidase I)
- Vti1b (vesicle transport through interaction with t-SNAREs 1B)
- Washc4 (WASH complex subunit 4)
- Zfyve26 (zinc finger, FYVE domain containing 26)

Exact source: MP:0003172
